Pathway: altered insulin-like growth factor signaling pathway
Species: Homo sapiens
Database: Rat Genome Database Pathway Ontology annotations
Identifier: PW:0000510
Parent terms: is a insulin-like growth factor signaling pathway; is a altered peptide and protein hormone signaling pathway
Evidence codes: ISO sequence orthology

Genes annotated directly (1):
- IGF1 (insulin like growth factor 1): ISO PMID:15996002
